Organism: Drosophila melanogaster
Source: Alliance of Genome Resources curated wild-type expression

Genes expressed here (1):
- ds (dachsous): (third instar larval stage, RNA in situ) PMID:7601355

Structure: presumptive haltere pedicel
Central region of the haltere disc, surrounding the presumptive capitellum, that develops into the haltere pedicel.
Identifier: FBbt:00110717
Parent terms: is a anlage; part of haltere disc
